# multiple sclerosis downregulated

Organism: Homo sapiens
Source: miEAA, Published Diseases mature

microRNAs (241):
hsa-let-7a-3p, hsa-let-7b-3p, hsa-let-7f-1-3p, hsa-let-7f-2-3p, hsa-let-7i-3p, hsa-miR-1-3p, hsa-miR-103a-3p, hsa-miR-105-3p, hsa-miR-107, hsa-miR-1178-3p, hsa-miR-1183, hsa-miR-1184, hsa-miR-1200, hsa-miR-1202, hsa-miR-1203, hsa-miR-1204, hsa-miR-1206, hsa-miR-1207-3p, hsa-miR-122-5p, hsa-miR-1228-3p, hsa-miR-1229-3p, hsa-miR-1234-3p, hsa-miR-1237-3p, hsa-miR-1238-3p, hsa-miR-1244,
hsa-miR-1249-3p, hsa-miR-1255a, hsa-miR-1256, hsa-miR-1258, hsa-miR-125b-1-3p, hsa-miR-125b-2-3p, hsa-miR-1260a, hsa-miR-1264, hsa-miR-1267, hsa-miR-1270, hsa-miR-1272, hsa-miR-1282, hsa-miR-1284, hsa-miR-1285-3p, hsa-miR-129-2-3p, hsa-miR-1290, hsa-miR-1294, hsa-miR-1295a, hsa-miR-1297, hsa-miR-1301-3p, hsa-miR-1306-3p, hsa-miR-130b-3p, hsa-miR-1322, hsa-miR-136-3p, hsa-miR-138-1-3p,
hsa-miR-138-2-3p, hsa-miR-146b-3p, hsa-miR-1470, hsa-miR-148a-3p, hsa-miR-151a-5p, hsa-miR-152-3p, hsa-miR-1538, hsa-miR-1539, hsa-miR-15b-5p, hsa-miR-17-5p, hsa-miR-181a-3p, hsa-miR-181d-5p, hsa-miR-182-5p, hsa-miR-1827, hsa-miR-184, hsa-miR-187-5p, hsa-miR-188-3p, hsa-miR-190a-5p, hsa-miR-190b-5p, hsa-miR-191-3p, hsa-miR-1912-3p, hsa-miR-1913, hsa-miR-1914-5p, hsa-miR-192-3p, hsa-miR-192-5p,
hsa-miR-194-5p, hsa-miR-195-3p, hsa-miR-195-5p, hsa-miR-196a-3p, hsa-miR-196a-5p, hsa-miR-197-3p, hsa-miR-198, hsa-miR-19b-2-5p, hsa-miR-202-3p, hsa-miR-208b-3p, hsa-miR-20a-3p, hsa-miR-20b-5p, hsa-miR-212-3p, hsa-miR-214-3p, hsa-miR-218-5p, hsa-miR-219a-2-3p, hsa-miR-22-3p, hsa-miR-221-5p, hsa-miR-223-5p, hsa-miR-224-5p, hsa-miR-24-3p, hsa-miR-26a-2-3p, hsa-miR-26a-5p, hsa-miR-27b-3p, hsa-miR-27b-5p,
hsa-miR-28-5p, hsa-miR-296-5p, hsa-miR-299-3p, hsa-miR-301b-3p, hsa-miR-302a-3p, hsa-miR-302b-3p, hsa-miR-302c-5p, hsa-miR-302f, hsa-miR-30c-2-3p, hsa-miR-30c-5p, hsa-miR-320c, hsa-miR-323a-3p, hsa-miR-323a-5p, hsa-miR-330-3p, hsa-miR-335-5p, hsa-miR-337-5p, hsa-miR-339-5p, hsa-miR-33b-3p, hsa-miR-342-3p, hsa-miR-34c-3p, hsa-miR-363-3p, hsa-miR-367-3p, hsa-miR-369-3p, hsa-miR-369-5p, hsa-miR-370-3p,
hsa-miR-371a-5p, hsa-miR-373-3p, hsa-miR-373-5p, hsa-miR-374b-5p, hsa-miR-379-3p, hsa-miR-379-5p, hsa-miR-382-5p, hsa-miR-383-5p, hsa-miR-425-5p, hsa-miR-432-5p, hsa-miR-433-3p, hsa-miR-448, hsa-miR-450b-3p, hsa-miR-452-3p, hsa-miR-455-3p, hsa-miR-455-5p, hsa-miR-485-5p, hsa-miR-486-3p, hsa-miR-487a-3p, hsa-miR-488-3p, hsa-miR-488-5p, hsa-miR-489-3p, hsa-miR-493-5p, hsa-miR-494-3p, hsa-miR-497-5p,
hsa-miR-499a-3p, hsa-miR-501-3p, hsa-miR-502-3p, hsa-miR-504-5p, hsa-miR-505-5p, hsa-miR-509-3p, hsa-miR-512-3p, hsa-miR-513a-5p, hsa-miR-513b-5p, hsa-miR-513c-5p, hsa-miR-515-3p, hsa-miR-516a-3p, hsa-miR-516b-5p, hsa-miR-517c-3p, hsa-miR-519e-5p, hsa-miR-520c-3p, hsa-miR-520d-3p, hsa-miR-520f-3p, hsa-miR-522-3p, hsa-miR-524-3p, hsa-miR-525-5p, hsa-miR-526b-3p, hsa-miR-541-5p, hsa-miR-545-3p, hsa-miR-548a-5p,
hsa-miR-548d-3p, hsa-miR-548d-5p, hsa-miR-548h-5p, hsa-miR-548j-5p, hsa-miR-548l, hsa-miR-548m, hsa-miR-551a, hsa-miR-551b-3p, hsa-miR-553, hsa-miR-556-3p, hsa-miR-558, hsa-miR-559, hsa-miR-570-3p, hsa-miR-573, hsa-miR-574-3p, hsa-miR-576-3p, hsa-miR-577, hsa-miR-578, hsa-miR-580-3p, hsa-miR-581, hsa-miR-582-5p, hsa-miR-585-3p, hsa-miR-586, hsa-miR-588, hsa-miR-590-3p,
hsa-miR-593-3p, hsa-miR-599, hsa-miR-604, hsa-miR-609, hsa-miR-610, hsa-miR-613, hsa-miR-614, hsa-miR-620, hsa-miR-621, hsa-miR-626, hsa-miR-628-5p, hsa-miR-641, hsa-miR-644a, hsa-miR-647, hsa-miR-648, hsa-miR-650, hsa-miR-651-5p, hsa-miR-653-5p, hsa-miR-654-3p, hsa-miR-657, hsa-miR-663b, hsa-miR-7-1-3p, hsa-miR-7-2-3p, hsa-miR-766-3p, hsa-miR-767-3p,
hsa-miR-769-3p, hsa-miR-769-5p, hsa-miR-875-3p, hsa-miR-875-5p, hsa-miR-876-3p, hsa-miR-876-5p, hsa-miR-888-3p, hsa-miR-891a-5p, hsa-miR-9-3p, hsa-miR-922, hsa-miR-924, hsa-miR-92a-1-5p, hsa-miR-936, hsa-miR-95-3p, hsa-miR-99a-3p, hsa-miR-99b-5p
